Organism: Arabidopsis thaliana
Source: Gene Ontology annotations
Aspect: molecular function
Evidence codes: IDA direct assay; IEA electronic annotation

Genes annotated directly (1):
- PEN1: enables, IDA PMID:16774269; IEA

GO term: arabidiol synthase activity
Catalysis of the reaction: oxidosqualene + H2O = arabidiol ((13R,14R,17E)-malabarica-17,21-diene-3beta,14-diol).
Identifier: GO:0034075
Parent terms: is a oxidosqualene cyclase activity
